Organism: Rattus norvegicus
Source: Gene Ontology annotations
Aspect: cellular component
Evidence codes: IEA electronic annotation; ISO sequence orthology

Genes annotated directly (1):
- Donson (DNA replication fork stabilization factor DONSON): part of, IEA; ISO

Further genes annotated to more specific terms (23):
Pold2, Rpa2, Rpa3l1, Xpa, Pold3, Rpa1, Tonsl, Prim2, Smarcal1, Cdc5l, Prim1, Prpf19, Ercc5, Pold1, Rpa3, Pold4, Twnk, Helb, LOC134479640, Pola1, Bcas2, Pola2, Plrg1

GO term: replisome
A multi-component enzymatic machine at the replication fork which mediates DNA replication. Includes DNA primase, one or more DNA polymerases, DNA helicases, and other proteins.
Identifier: GO:0030894
Parent terms: is a protein-DNA complex; part of replication fork
Child terms with annotated genes: nuclear replisome (23)
